Gene set: hydrogen peroxide catabolic process (GO:0042744)
Species: Caenorhabditis elegans
Database: WormEnrichr library GO Biological Process GeneRIF Predicted zscore
Set type: genes predicted for the term from their co-expression with genes already linked to it

Genes (200):
ifc-2, flp-14, nas-31, lev-10, twk-17, kin-2, nlp-1, Y15E3A.4, gpcp-1, C15A11.7, tbc-16, kin-1, lin-18, slo-2, F17C8.9, cab-1, daf-5, kcnl-1, tig-2, H10E21.5, fbl-1, trk-1, nssp-70, clip-1, unc-14,
F47G3.1, sem-4, nhr-3, idpp-16, tom-1, qui-1, dop-1, vha-5, ZC581.9, pde-4, mec-18, unc-9, vha-20, nep-21, ucr-2.1, snt-4, ncx-4, ncs-2, Y119C1B.3, Y51H4A.8, trp-2, pitp-1, nlg-1, nep-26, nssp-76,
deb-1, C01C4.3, ZK470.2, ZC190.4, unc-58, nhr-1, unc-103, exp-2, spig-10, T21B6.3, lin-14, ifb-2, nkb-3, kvs-5, snf-3, nlp-17, sbt-1, pgp-10, plc-1, Y73F4A.3, mdl-1, flp-15, egl-8, F40F8.4, srlf-32,
rig-3, pdf-1, ace-2, pah-1, cah-3, nlp-71, tpa-1, K03A11.5, R07E3.1, sdz-24, F35B12.9, tax-6, unc-18, gbb-1, gbb-2, cal-4, kin-29, Y43E12A.2, cpz-2, pdfr-1, rpl-23A.1, nlp-14, dmsr-1, sipa-1, cpna-5,
aldo-1, dgk-5, hlh-11, unc-2, clik-3, nep-11, ckr-2, gar-2, rskn-2, fbxa-24, got-1.2, F21D12.3, srr-4, T09B9.3, rgs-6, nhr-120, faah-1, mfsd-6, glb-17, T12A7.2, grd-10, abf-6, K11D9.3, T04F8.7, hif-1,
ptl-1, pghm-1, ifc-1, tni-4, rpy-1, eef-1A.2, sup-1, ttr-31, nlp-99, cah-4, clec-76, DH11.5, lim-9, jph-1, abts-3, unc-10, ncx-2, lec-3, ttr-18, F09B12.3, unc-43, unc-7, eps-8, pxl-1, hda-4,
mrp-1, F41B4.1, T28H11.8, madf-9, dop-5, nhr-14, C25H3.10, flp-9, ccch-1, nhr-45, F46G10.2, dlk-1, nlp-8, seb-3, idpp-14, flp-11, aat-5, kcc-2, arrd-14, clec-72, olrn-1, ifp-1, T07F12.4, zyx-1, nrx-1,
unc-36, F49E2.2, ilcr-1, tsp-8, C26D10.6, igeg-1, unc-73, sta-2, npr-28, unc-13, F32B5.7, R02F11.2, ceh-18, Y69A2AR.22, klp-4, T13H5.1, glb-24, saeg-1, ida-1, scl-3, nlp-13, gyg-1, xbx-5, camt-1, pde-1
